# Short palm

Organism: Homo sapiens
Source: DisGeNET, all sources
Class: Finding

Score 0.1 to 0.3 (110):
- JAG1 (jagged canonical Notch ligand 1)
- RERE (arginine-glutamic acid dipeptide repeats)
- ATP5F1D (ATP synthase F1 subunit delta)
- ATP7A (ATPase copper transporting alpha)
- BCR (BCR activator of RhoGEF and GTPase)
- BGN (biglycan)
- CAMK2G (calcium/calmodulin dependent protein kinase II gamma)
- COL2A1 (collagen type II alpha 1 chain)
- COL9A2 (collagen type IX alpha 2 chain)
- COL11A1 (collagen type XI alpha 1 chain)
- COL11A2 (collagen type XI alpha 2 chain)
- COMP (cartilage oligomeric matrix protein)
- CRKL (CRK like proto-oncogene, adaptor protein)
- DVL1 (dishevelled segment polarity protein 1)
- DVL3 (dishevelled segment polarity protein 3)
- DYRK1A (dual specificity tyrosine phosphorylation regulated kinase 1A)
- ENG (endoglin)
- EVC (EvC ciliary complex subunit 1)
- FBN1 (fibrillin 1)
- GPC4 (glypican 4)
- FGD1 (FYVE, RhoGEF and PH domain containing 1)
- FGF9 (fibroblast growth factor 9)
- FGFR1 (fibroblast growth factor receptor 1)
- FGFR3 (fibroblast growth factor receptor 3)
- FGFR2 (fibroblast growth factor receptor 2)
- FLNA (filamin A)
- FZD2 (frizzled class receptor 2)
- GATA1 (GATA binding protein 1)
- GPC3 (glypican 3)
- GPX4 (glutathione peroxidase 4)
- IGF1R (insulin like growth factor 1 receptor)
- IHH (Indian hedgehog signaling molecule)
- INPPL1 (inositol polyphosphate phosphatase like 1)
- SNHG14 (small nucleolar RNA host gene 14)
- KCNJ2 (potassium inwardly rectifying channel subfamily J member 2)
- KRAS (KRas proto-oncogene, GTPase)
- LMNA (lamin A/C)
- LTBP3 (latent transforming growth factor beta binding protein 3)
- SMAD4 (SMAD family member 4)
- NDN (necdin, MAGE family member)
- ROR2 (ROR family WNT receptor 2)
- ORC1 (origin recognition complex subunit 1)
- PCYT1A (phosphate cytidylyltransferase 1A, choline)
- PEX6 (peroxisomal biogenesis factor 6)
- PIK3R1 (phosphoinositide-3-kinase regulatory subunit 1)
- PRKAR1A (protein kinase cAMP-dependent type I regulatory subunit alpha)
- MAPK1 (mitogen-activated protein kinase 1)
- PTH1R (parathyroid hormone 1 receptor)
- RMRP (RNA component of mitochondrial RNA processing endoribonuclease)
- SIM1 (SIM bHLH transcription factor 1)
- SMARCA2 (SWI/SNF related BAF chromatin remodeling complex subunit ATPase 2)
- SNRPN (small nuclear ribonucleoprotein polypeptide N)
- CDKL5 (cyclin dependent kinase like 5)
- MAP3K7 (mitogen-activated protein kinase kinase kinase 7)
- TBCE (tubulin folding cofactor E)
- TRIO (trio Rho guanine nucleotide exchange factor)
- TRPS1 (transcriptional repressor GATA binding 1)
- WNT5A (Wnt family member 5A)
- MKRN3 (makorin ring finger protein 3)
- GDF5 (growth differentiation factor 5)
- KDM5C (lysine demethylase 5C)
- CUL4B (cullin 4B)
- DPM1 (dolichyl-phosphate mannosyltransferase subunit 1, catalytic)
- HERC2 (HECT and RLD domain containing E3 ubiquitin protein ligase 2)
- NOG (noggin)
- CRLF1 (cytokine receptor like factor 1)
- TRIP11 (thyroid hormone receptor interactor 11)
- RECQL4 (RecQ like helicase 4)
- PIGL (phosphatidylinositol glycan anchor biosynthesis class L)
- ADAMTSL2 (ADAMTS like 2)
- HDAC4 (histone deacetylase 4)
- PTDSS1 (phosphatidylserine synthase 1)
- HDAC6 (histone deacetylase 6)
- MKRN3-AS1 (MKRN3 antisense RNA 1)
- RAI1 (retinoic acid induced 1)
- CHSY1 (chondroitin sulfate synthase 1)
- EXOC6B (exocyst complex component 6B)
- KAT6B (lysine acetyltransferase 6B)
- NPAP1 (nuclear pore associated protein 1)
- RAB3GAP2 (RAB3 GTPase activating non-catalytic protein subunit 2)
- COG4 (component of oligomeric golgi complex 4)
- SIN3A (SIN3 transcription regulator family member A)
- ANKRD11 (ankyrin repeat domain 11)
- INPP5K (inositol polyphosphate-5-phosphatase K)
- MAGEL2 (MAGE family member L2)
- PPP2R3C (protein phosphatase 2 regulatory subunit B''gamma)
- DYNC2I1 (dynein 2 intermediate chain 1)
- YY1AP1 (YY1 associated protein 1)
- MBD5 (methyl-CpG binding domain protein 5)
- WDR35 (WD repeat domain 35)
- IFT80 (intraflagellar transport 80)
- SIL1 (SIL1 nucleotide exchange factor)
- ROGDI (rogdi atypical leucine zipper)
- DYNC2H1 (dynein cytoplasmic 2 heavy chain 1)
- TBL1XR1 (TBL1X/Y related 1)
- SNIP1 (Smad nuclear interacting protein 1)
- EHMT1 (euchromatic histone lysine methyltransferase 1)
- DYNC2I2 (dynein 2 intermediate chain 2)
- ANTXR2 (ANTXR cell adhesion molecule 2)
- WDR81 (WD repeat domain 81)
- B3GALT6 (beta-1,3-galactosyltransferase 6)
- EVC2 (EvC ciliary complex subunit 2)
- B3GLCT (beta 3-glucosyltransferase)
- PWAR1 (Prader Willi/Angelman region RNA 1)
- CCBE1 (collagen and calcium binding EGF domains 1)
- SNORD115-1 (small nucleolar RNA, C/D box 115-1)
- BHLHA9 (basic helix-loop-helix family member a9)
- PWRN1 (Prader-Willi region non-protein coding RNA 1)
- SNORD116-1 (small nucleolar RNA, C/D box 116-1)
- RNU4ATAC (RNA, U4atac small nuclear)

UMLS: C1843108
